# mitochondrial complex III deficiency

Organism: Homo sapiens
Source: Alliance of Genome Resources disease annotations
Evidence codes: IAGP association of genotype and phenotype; IEA electronic annotation

A mitochondrial metabolism disease characterized by impaired function of one or more of the proteins making up the mitochondrial respiratory chain complex III.

Associated genes (4):
- LYRM7 (LYR motif containing 7): implicated via orthology, IEA based on MZM1 (Sce)
- TRMT5 (tRNA methyltransferase 5): implicated via orthology, IEA based on TRM5 (Sce)
- UQCRFS1 (ubiquinol-cytochrome c reductase, Rieske iron-sulfur polypeptide 1): implicated, IAGP
- UQCRH (ubiquinol-cytochrome c reductase hinge protein): implicated, IAGP

Further genes annotated to more specific terms (8):
UQCC3 UQCRQ TTC19 UQCC2 UQCRC2 CYC1 BCS1L UQCRB

Identifier: DOID:0111139
Parent terms: is a mitochondrial metabolism disease
Child terms with annotated genes: mitochondrial complex III deficiency nuclear type 2 (1); mitochondrial complex III deficiency nuclear type 1 (1); mitochondrial complex III deficiency nuclear type 3 (1); mitochondrial complex III deficiency nuclear type 4 (1); mitochondrial complex III deficiency nuclear type 5 (1); mitochondrial complex III deficiency nuclear type 6 (1); mitochondrial complex III deficiency nuclear type 7 (1); mitochondrial complex III deficiency nuclear type 8 (1); mitochondrial complex III deficiency nuclear type 9 (1)
